Organism: Macaca mulatta
Source: Gene Ontology annotations
Aspect: biological process
Evidence codes: IBA biological aspect of ancestor; IEA electronic annotation

Genes annotated directly (2):
- PICALM (phosphatidylinositol binding clathrin assembly protein): involved in, IEA
- KIF13A (kinesin family member 13A): involved in, IEA

Genes annotated directly: involved in, IBA (9):
- A0A1D5RL51
- A0A5F7ZN59
- A0A5F7ZGV6
- F6VJJ8
- A0A1D5QR40
- LOC706599 (cTAGE family member 2-like)
- MIA3 (MIA SH3 domain ER export factor 3)
- MIA2 (MIA SH3 domain ER export factor 2)
- LOC114677063 (cTAGE family member 8-like)

Further genes annotated to more specific terms (15):
SEC24D SEC23A SEC23B SAR1A TBC1D20 SEC13 RAB1A SEC24A SEC31A SEC24B SAR1B SURF4 SEC31B SEC24C CIDEB

GO term: vesicle cargo loading
The formation of a macromolecular complex between the coat proteins and proteins and/or lipoproteins that are going to be transported by a vesicle.
Identifier: GO:0035459
Synonyms: cargo loading into vesicle; cargo selection
Parent terms: is a transport; part of vesicle-mediated transport
Child terms with annotated genes: COPII-coated vesicle cargo loading (16)
